Set: pneumonia
Species: Homo sapiens
Database: Harmonizome dataset HPO Gene-Disease Associations
Description: A lung disease that involves lung parenchyma or alveolar inflammation and abnormal alveolar filling with fluid (consolidation and exudation). It results from a variety of causes including infection with bacteria, viruses, fungi or parasites, and chemical or physical injury to the lungs. It is accompanied by fever, chills, cough, and difficulty in breathing. (Experimental Factor Ontology, EFO_0003106)
Link: http://compbio.charite.de/hpoweb/showterm?id=HP:0002090
Set type: phenotype
Association: gene-phenotype associations by mapping disease genes to disease phenotypes
Measurement: association by data aggregation

Genes (53):
- ACP5 (acid phosphatase 5, tartrate resistant)
- ADA (adenosine deaminase)
- ALMS1 (ALMS1 centrosome and basal body associated protein)
- BLNK (B cell linker)
- BTK (Bruton tyrosine kinase)
- CARD11 (caspase recruitment domain family member 11)
- CASP8 (caspase 8)
- CD79B (CD79b molecule)
- CFTR (CF transmembrane conductance regulator)
- COL11A2 (collagen type XI alpha 2 chain)
- COL2A1 (collagen type II alpha 1 chain)
- CYBA (cytochrome b-245 alpha chain)
- CYBB (cytochrome b-245 beta chain)
- DCLRE1C (DNA cross-link repair 1C)
- DDR2 (discoidin domain receptor tyrosine kinase 2)
- DNAI1 (dynein axonemal intermediate chain 1)
- DNMT3B (DNA methyltransferase 3 beta)
- FMO3 (flavin containing dimethylaniline monoxygenase 3)
- GBA1 (glucosylceramidase beta 1)
- GNPTAB (N-acetylglucosamine-1-phosphate transferase subunits alpha and beta)
- ICOS (inducible T cell costimulator)
- IGHM (immunoglobulin heavy constant mu)
- IGLL1 (immunoglobulin lambda like polypeptide 1)
- IL21R (interleukin 21 receptor)
- IL2RG (interleukin 2 receptor subunit gamma)
- JAK3 (Janus kinase 3)
- KMT2D (lysine methyltransferase 2D)
- LRBA (LPS responsive beige-like anchor protein)
- NBN (nibrin)
- NCF1 (neutrophil cytosolic factor 1)
- NCF2 (neutrophil cytosolic factor 2)
- NFIX (nuclear factor I X)
- NIPBL (NIPBL cohesin loading factor)
- ODAD1 (outer dynein arm docking complex subunit 1)
- OFD1 (OFD1 centriole and centriolar satellite protein)
- ORC6 (origin recognition complex subunit 6)
- PEPD (peptidase D)
- PLOD1 (procollagen-lysine,2-oxoglutarate 5-dioxygenase 1)
- PNP (purine nucleoside phosphorylase)
- RAG1 (recombination activating 1)
- RAG2 (recombination activating 2)
- RANBP2 (RAN binding protein 2)
- SFTPA2 (surfactant protein A2)
- SGCG (sarcoglycan gamma)
- SLC35C1 (solute carrier family 35 member C1)
- TNFRSF11A (TNF receptor superfamily member 11a)
- TNFRSF13B (TNF receptor superfamily member 13B)
- TNFRSF13C (TNF receptor superfamily member 13C)
- USB1 (U6 snRNA biogenesis phosphodiesterase 1)
- WAS (WASP actin nucleation promoting factor)
- WDR19 (WD repeat domain 19)
- ZAP70 (zeta chain of T cell receptor associated protein kinase 70)
- ZBTB24 (zinc finger and BTB domain containing 24)
